Gene list: positive regulation of cell death
Species: Homo sapiens
Database: Harmonizome dataset GO Biological Process Annotations 2023
Description: Any process that increases the rate or frequency of cell death. Cell death is the specific activation or halting of processes within a cell so that its vital functions markedly cease, rather than simply deteriorating gradually over time, which culminates in cell death. (Gene Ontology, GO_0010942)
Link: http://amigo.geneontology.org/amigo/term/GO_0010942
Set type: biological process
Association: gene-biological process associations from curated gene annotations
Measurement: association by literature curation

Genes (51):
- ACER2 (alkaline ceramidase 2)
- ATG9A (autophagy related 9A)
- ATG9B (autophagy related 9B)
- AXIN2 (axin 2)
- BMP4 (bone morphogenetic protein 4)
- BNIP3 (BCL2 interacting protein 3)
- C1QA (complement C1q A chain)
- CIDEB (cell death inducing DFFA like effector b)
- CLU (clusterin)
- DAXX (death domain associated protein)
- EFNB2 (ephrin B2)
- EIF4G1 (eukaryotic translation initiation factor 4 gamma 1)
- FAF1 (Fas associated factor 1)
- FYN (FYN proto-oncogene, Src family tyrosine kinase)
- GRIN2B (glutamate ionotropic receptor NMDA type subunit 2B)
- HBA1 (hemoglobin subunit alpha 1)
- HBB (hemoglobin subunit beta)
- HBD (hemoglobin subunit delta)
- HBE1 (hemoglobin subunit epsilon 1)
- HBG1 (hemoglobin subunit gamma 1)
- HBG2 (hemoglobin subunit gamma 2)
- HBZ (hemoglobin subunit zeta)
- HEBP2 (heme binding protein 2)
- HP (haptoglobin)
- HPR (haptoglobin-related protein)
- HTATIP2 (HIV-1 Tat interactive protein 2)
- IFNG (interferon gamma)
- ITGAM (integrin subunit alpha M)
- ITGB2 (integrin subunit beta 2)
- LRRK2 (leucine rich repeat kinase 2)
- MAP3K20 (mitogen-activated protein kinase kinase kinase 20)
- MAP3K5 (mitogen-activated protein kinase kinase kinase 5)
- MAPT (microtubule associated protein tau)
- MARK4 (microtubule affinity regulating kinase 4)
- MMP3 (matrix metallopeptidase 3)
- MT3 (metallothionein 3)
- NTRK1 (neurotrophic receptor tyrosine kinase 1)
- PHB1 (prohibitin 1)
- PICALM (phosphatidylinositol binding clathrin assembly protein)
- POU4F2 (POU class 4 homeobox 2)
- PRNP (prion protein (Kanno blood group))
- PRODH (proline dehydrogenase 1)
- RARG (retinoic acid receptor gamma)
- REST (RE1 silencing transcription factor)
- RIPK1 (receptor interacting serine/threonine kinase 1)
- SLC6A13 (solute carrier family 6 member 13)
- SLC6A6 (solute carrier family 6 member 6)
- SNCA (synuclein alpha)
- TNF (tumor necrosis factor)
- TYROBP (transmembrane immune signaling adaptor TYROBP)
- WNT5A (Wnt family member 5A)
